# hemopoiesis

Organism: Macaca mulatta
Source: Gene Ontology annotations
Aspect: biological process
Further genes annotated only to more specific terms: 305
Evidence codes: IBA biological aspect of ancestor; IEA electronic annotation; ISS sequence or structural similarity

The process whose specific outcome is the progression of the myeloid and lymphoid derived organ/tissue systems of the blood and other parts of the body over time, from formation to the mature structure. The site of hemopoiesis is variable during development, but occurs primarily in bone marrow or kidney in many adult vertebrates.

Genes annotated directly (3):
- RUNX1 (RUNX family transcription factor 1): involved in, IBA; IEA
- CD34 (CD34 molecule): involved in, IEA; ISS
- FLCN (folliculin): involved in, ISS

Genes annotated directly: involved in, IBA (8):
IL7R, MEIS1, MEIS3, PGM3, RTKN2, RUNX2, RUNX3, SH2B3

Genes annotated directly: involved in, IEA (17):
- KIT (KIT proto-oncogene, receptor tyrosine kinase)
- CIAPIN1 (cytokine induced apoptosis inhibitor 1)
- KAT8 (lysine acetyltransferase 8)
- OGT (O-linked N-acetylglucosamine (GlcNAc) transferase)
- TGFB2 (transforming growth factor beta 2)
- FOXN1 (forkhead box N1)
- NOTCH2 (notch receptor 2)
- MKNK2 (MAPK interacting serine/threonine kinase 2)
- CDK13 (cyclin dependent kinase 13)
- SFRP1 (secreted frizzled related protein 1)
- TEK (TEK receptor tyrosine kinase)
- CSF1R (colony stimulating factor 1 receptor)
- FLT3 (fms related receptor tyrosine kinase 3)
- COMMD3 (COMM domain containing 3)
- PTPRJ (protein tyrosine phosphatase receptor type J)
- ZBTB16 (zinc finger and BTB domain containing 16)
- PBXIP1 (PBX homeobox interacting protein 1)

Identifier: GO:0030097
Synonyms: blood cell biosynthesis; blood cell formation; haemopoiesis; hematopoiesis
Parent terms: is a cell development
Child terms with annotated genes: hematopoietic progenitor cell differentiation (26); leukocyte differentiation (218); myeloid cell differentiation (158); embryonic hemopoiesis (10); post-embryonic hemopoiesis (3); definitive hemopoiesis (4); myeloid cell development (34); hematopoietic stem cell proliferation (10)
